Organism: Schizosaccharomyces pombe
Source: Gene Ontology annotations
Aspect: molecular function
Evidence codes: IBA biological aspect of ancestor; IEA electronic annotation

Genes annotated directly (1):
- pho2: enables, IEA; IBA

GO term: phosphoglycolate phosphatase activity
Catalysis of the reaction: 2-phosphoglycolate + H2O = glycolate + phosphate.
Identifier: GO:0008967
Parent terms: is a phosphatase activity
